Gene list: Alphapapillomavirus 4 early protein E6 (gene: E6)
Species: Homo sapiens
Database: Enrichr library Virus-Host PPI P-HIPSTer 2020
Set type: human proteins that interact, or are predicted to interact, with a virus or viral protein
Resource: http://phipster.org/

Genes (9):
- BAG3 (BAG cochaperone 3)
- GRB2 (growth factor receptor bound protein 2)
- RAD23B (RAD23 nucleotide excision repair protein B)
- RB1 (RB transcriptional corepressor 1)
- RBL1 (RB transcriptional corepressor like 1)
- RBL2 (RB transcriptional corepressor like 2)
- SRC (SRC proto-oncogene, non-receptor tyrosine kinase)
- STAT1 (signal transducer and activator of transcription 1)
- STAT3 (signal transducer and activator of transcription 3)
